# PSMD7

Organism: Homo sapiens
Source: Harmonizome dataset NURSA Protein-Protein Interactions
Set type: interacting protein
Association: protein-protein associations by co-occurrence of proteins in complexes recovered using IP-MS
Measurement: protein complex by immuno-precipitation followed by mass spectrometry

proteasome (prosome, macropain) 26S subunit, non-ATPase, 7. The 26S proteasome is a multicatalytic proteinase complex with a highly ordered structure composed of 2 complexes, a 20S core and a 19S regulator. The 20S core is composed of 4 rings of 28 non-identical subunits; 2 rings are composed of 7 alpha subunits and 2 rings are composed of 7 beta subunits. The 19S regulator is composed of a base, which contains 6 ATPase subunits and 2 non-ATPase subunits, and a lid, which contains up to 10 non-ATPase subunits. Proteasomes are distributed throughout eukaryotic cells at a high concentration and cleave peptides in an ATP/ubiquitin-dependent process in a non-lysosomal pathway. An essential function of a modified proteasome, the immunoproteasome, is the processing of class I MHC peptides. This gene encodes a non-ATPase subunit of the 19S regulator. A pseudogene has been identified on chromosome 17. [provided by RefSeq, Jul 2008] (NCBI Entrez Gene Database, 5713)

Genes (1):
- PSMD14 (proteasome 26S subunit, non-ATPase 14)

Link: http://www.ncbi.nlm.nih.gov/gene/5713
